Organism: Homo sapiens
Source: miEAA, miRTarBase mature

microRNAs (18):
hsa-miR-100-5p, hsa-miR-1224-5p, hsa-miR-140-5p, hsa-miR-186-5p, hsa-miR-194-3p, hsa-miR-197-5p, hsa-miR-3132, hsa-miR-3152-5p, hsa-miR-3936, hsa-miR-4451, hsa-miR-4751, hsa-miR-5004-5p, hsa-miR-5693, hsa-miR-656-5p, hsa-miR-6755-5p, hsa-miR-6836-3p, hsa-miR-6873-5p, hsa-miR-99a-5p

microRNA set: NDUFA2
